GO term: morphogenesis of a branching epithelium
Species: Danio rerio
Database: Gene Ontology annotations
Description: The process in which the anatomical structures of a branched epithelium are generated and organized.
Identifier: GO:0061138
Parent terms: is a morphogenesis of a branching structure; is a morphogenesis of an epithelium
Child terms with annotated genes: branching morphogenesis of an epithelial tube (13); branch elongation of an epithelium (1)
Aspect: biological process
Evidence codes: IEA electronic annotation

Genes annotated directly (1):
- btbd7 (BTB domain containing 7): involved in, IEA

Further genes annotated to more specific terms (13):
fgf1a, gdnfa, hs6st2, igfbp7, nrarpa, nrarpb, plekhh1, sars1, sema3ab, sema6ca, spns2, tcf21, vegfaa
